Organism: Homo sapiens
Source: Harmonizome dataset GO Biological Process Annotations
Set type: biological process
Association: gene-biological process associations from curated gene annotations
Measurement: association by literature curation

Genes (7):
- ADAM17 (ADAM metallopeptidase domain 17)
- AKT1 (AKT serine/threonine kinase 1)
- EGFR (epidermal growth factor receptor)
- FGF10 (fibroblast growth factor 10)
- PKD1 (polycystin 1, transient receptor potential channel interacting)
- PKD2 (polycystin 2, transient receptor potential cation channel)
- RGCC (regulator of cell cycle)

Gene list: positive regulation of cyclin-dependent protein serine/threonine kinase activity involved in g1/s transition of mitotic cell cycle
Any process that activates or increases the frequency, rate or extent of cyclin-dependent protein serine/threonine kinase activity contributing to the G1/S transition of the cell cycle. (Gene Ontology, GO_0031659)
Link: http://amigo.geneontology.org/amigo/term/GO:0031659
